Organism: Rattus norvegicus
Source: Gene Ontology annotations
Aspect: molecular function
Evidence codes: IDA direct assay

Genes annotated directly (1):
- Slc2a3 (solute carrier family 2 member 3): enables, IDA PMID:8645164

GO term: xylose binding
Binding to the D- or L-enantiomer of xylose.
Identifier: GO:0033222
Parent terms: is a monosaccharide binding
